GO term: inorganic diphosphate phosphatase activity
Species: Candida albicans SC5314
Database: Gene Ontology annotations
Description: Catalysis of the reaction: diphosphate + H2O = H+ + 2 phosphate.
Identifier: GO:0004427
Synonyms: inorganic diphosphatase activity
Parent terms: is a pyrophosphatase activity
Aspect: molecular function
Evidence codes: IBA biological aspect of ancestor; IEA electronic annotation

Genes annotated directly (4):
- HRT2 (putative methyltransferase): enables, IEA
- SIW14 (putative tyrosine protein phosphatase): enables, IEA
- CAALFM_C109440WA (inorganic diphosphatase): enables, IBA
- IPP1 (inorganic diphosphatase): enables, IBA
